# TNRC6C

Organism: Homo sapiens
Source: miEAA, NPInter precursor

microRNAs (2):
hsa-mir-210, hsa-mir-26a-1
